Organism: Gallus gallus
Source: Gene Ontology annotations
Aspect: biological process
Evidence codes: IEA electronic annotation

Genes annotated directly (3):
- TMEM250 (transmembrane protein 250): involved in, IEA
- STOM (stomatin): involved in, IEA
- RAB7A (RAB7A, member RAS oncogene family): involved in, IEA

Further genes annotated to more specific terms (31):
- ADAR (adenosine deaminase, RNA specific)
- ADARB1 (adenosine deaminase, RNA specific B1)
- AXL (AXL receptor tyrosine kinase)
- CNOT7 (CCR4-NOT transcription complex subunit 7)
- DDB1 (damage specific DNA binding protein 1)
- FKBP6 (FK506 binding protein 6)
- FMR1 (Fragile X messenger ribonucleoprotein 1)
- FURIN (furin, paired basic amino acid cleaving enzyme)
- HACD3 (3-hydroxyacyl-CoA dehydratase 3)
- KPNA2 (karyopherin subunit alpha 2)
- LARP1 (La ribonucleoprotein domain family member 1)
- MDFIC (MyoD family inhibitor domain containing)
- NOTCH1 (notch 1)
- NR5A2 (nuclear receptor subfamily 5 group A member 2)
- P4HB (prolyl 4-hydroxylase subunit beta)
- PDE12 (phosphodiesterase 12)
- PPID (peptidylprolyl isomerase D)
- PPIE (peptidylprolyl isomerase E)
- PPIH (peptidylprolyl isomerase H)
- RAD23A (RAD23 homolog A, nucleotide excision repair protein)
- RSF1 (remodeling and spacing factor 1)
- SMPD1 (sphingomyelin phosphodiesterase 1)
- SRPK1 (SRSF protein kinase 1)
- SRPK2 (SRSF protein kinase 2)
- STAU1 (staufen double-stranded RNA binding protein 1)
- TARBP2 (TARBP2, RISC loading complex RNA binding subunit)
- TBC1D20 (TBC1 domain family member 20)
- TOP2B (topoisomerase (DNA) II beta)
- VAPB (VAMP associated protein B and C)
- VPS37B (VPS37B subunit of ESCRT-I)
- VPS4A (vacuolar protein sorting 4 homolog A)

GO term: positive regulation of viral process
Any process that activates or increases the frequency, rate or extent of a multi-organism process in which a virus is a participant.
Identifier: GO:0048524
Parent terms: is a positive regulation of biological process; is a regulation of viral process
Regulates: positively regulates viral process
Child terms with annotated genes: positive regulation of viral genome replication (20); positive regulation by virus of viral protein levels in host cell (4); positive regulation of viral transcription (2); positive regulation of viral life cycle (8)
